Organism: Homo sapiens
Source: Probes & Drugs

Targets (4):
- DRD3 (dopamine receptor D3): cellular pActivity 5.96
- DRD2 (dopamine receptor D2): cellular pActivity 4.97
- CHRM2 (cholinergic receptor muscarinic 2): cellular pActivity 5.64
- TAS2R14 (taste 2 receptor member 14): agonist, allosteric modulator; biochemical pActivity 7.14; cellular pActivity 7.14

Compound: TAS2R14 agonist-2
